Organism: Caenorhabditis elegans
Source: Gene Ontology annotations
Aspect: biological process
Evidence codes: IBA biological aspect of ancestor; IGI genetic interaction; IMP mutant phenotype

Genes annotated directly (13):
- hmp-2 (Armadillo/beta-catenin-like repeat protein;Beta-catenin-like protein hmp-2): involved in, IMP PMID:9531567
- pph-6 (Serine/threonine-protein phosphatase 6 catalytic subunit): involved in, IMP PMID:20040490
- rga-3 (Rho-GAP domain-containing protein): involved in, IGI with rga-4 PMID:17848508
- act-2 (Actin-2): involved in, IGI with act-1, act-3 PMID:16407404; IMP PMID:16407404; IBA
- hmr-1 (Cadherin-related hmr-1): involved in, IMP (occurs in P0) PMID:27989674; IMP PMID:9531567
- egg-5 (Inactive protein-tyrosine phosphatase egg-5): involved in, IGI with egg-4 (happens during egg activation) PMID:19879147
- act-1 (Actin-1): involved in, IGI with act-2, act-3 PMID:16407404; IBA
- chc-1 (putative clathrin heavy chain 1): involved in, IMP (happens during WBls:0000006) PMID:24961801
- hmp-1 (Alpha-catenin-like protein hmp-1;Vinculin): involved in, IMP PMID:9531567
- saps-1 (Serine/threonine-protein phosphatase 6 regulatory subunit): involved in, IMP PMID:20040490
- egg-3 (Protein tyrosine phosphatase-like protein egg-3): involved in, IMP (happens during egg activation) PMID:17869112
- egg-4 (Inactive protein-tyrosine phosphatase egg-4): involved in, IGI with egg-5 (happens during egg activation) PMID:19879147
- act-3 (Actin-3): involved in, IGI with act-1, act-2 PMID:16407404; IBA

Genes annotated directly: involved in, IBA (6):
lgl-1 act-4 arx-3 let-502 gex-3 unc-15

Further genes annotated to more specific terms (8):
rho-1, arx-4, rtkn-1, ani-3, ani-1, pes-7, arx-1, ani-2

GO term: cortical actin cytoskeleton organization
A process that is carried out at the cellular level which results in the assembly, arrangement of constituent parts, or disassembly of actin-based cytoskeletal structures in the cell cortex, i.e. just beneath the plasma membrane.
Identifier: GO:0030866
Synonyms: actin cortex stabilization; cortical actin cytoskeleton organisation; cortical actin cytoskeleton stabilization
Parent terms: is a actin cytoskeleton organization; is a cortical cytoskeleton organization
Child terms with annotated genes: actin cortical patch organization (2); actomyosin contractile ring organization (8)
